Organism: Danio rerio
Source: Gene Ontology annotations
Aspect: biological process
Evidence codes: IDA direct assay

Genes annotated directly (4):
- gpr132a (G protein-coupled receptor 132a): acts upstream of or within, IDA PMID:26614909
- gpr132b (G protein-coupled receptor 132b): acts upstream of or within, IDA PMID:26614909
- gpr4 (G protein-coupled receptor 4): acts upstream of or within, IDA PMID:28270026
- gpr68 (G protein-coupled receptor 68): acts upstream of or within, IDA PMID:28270026

GO term: response to acidic pH
Any process that results in a change in state or activity of a cell or an organism (in terms of movement, secretion, enzyme production, gene expression, etc.) as a result of a pH stimulus with pH < 7. pH is a measure of the acidity or basicity of an aqueous solution.
Identifier: GO:0010447
Parent terms: is a response to pH
Child terms with annotated genes: cellular response to acidic pH (1)
